Relations of Homo sapiens PRTFDC1 in curated interaction databases, through Pathway Commons

PRTFDC1 interacts with C9orf85 (BioGRID) [PMID 33961781]; CNRIP1 (IntAct/BioGRID) [PMID 32296183]; DTNB (IntAct/BioGRID/HPRD) [PMID 16189514]; EEF2KMT (IntAct/BioGRID/HPRD) [PMID 16189514, 25416956, 31515488, 32296183]; ENG (IntAct/BioGRID) [PMID 31540324]; EPM2AIP1 (IntAct/BioGRID) [PMID 25416956, 32296183]; EWSR1 (IntAct/BioGRID/HPRD) [PMID 16189514]; FCGR2A (IntAct/BioGRID) [PMID 26186194, 28514442]; FLAD1 (IntAct/BioGRID/HPRD) [PMID 16189514, 31515488, 32296183]; FXYD1 (IntAct/BioGRID) [PMID 28514442, 33961781]; GNPDA1 (IntAct/BioGRID) [PMID 25416956]; HPRT1 (IntAct/BioGRID/HPRD) [PMID 16189514, 25416956, 25910212, 28514442, 31515488, 32296183 and 1 more]; HSD17B6 (IntAct/BioGRID) [PMID 26186194, 28514442]; IL36RN (BioGRID) [PMID 33961781]; IQCF1 (IntAct/BioGRID) [PMID 28514442]; LGALS9B (IntAct/BioGRID) [PMID 25416956]; LNX1 (IntAct/BioGRID) [PMID 32296183]; LRRK2 (IntAct) [PMID 31046837]; MCMBP (IntAct/BioGRID) [PMID 25416956, 26871637, 32296183]; MED7 (IntAct/BioGRID) [PMID 26186194, 28514442]; MYEOV (IntAct/BioGRID) [PMID 26186194, 28514442]; NFKBIA (IntAct/BioGRID) [PMID 26186194, 28514442]; NIF3L1 (IntAct/BioGRID) [PMID 16189514]; NTAQ1 (IntAct/BioGRID) [PMID 32296183]; PGRMC2 (HPRD) [PMID 16189514].
PRTFDC1 interacts with RTN3 (BioGRID) [PMID 22939629]; SHARPIN (BioGRID) [PMID 28775156]; SIK1 (BioGRID) [PMID 32296183]; SOX2 (IntAct/BioGRID) [PMID 26186194, 28514442]; SPG21 (IntAct/BioGRID) [PMID 32296183]; SPINK2 (IntAct/BioGRID) [PMID 28514442]; SPRED2 (IntAct/BioGRID) [PMID 28514442]; STAT5A (IntAct/BioGRID/HPRD) [PMID 16189514]; STPG1 (BioGRID) [PMID 33961781]; TCL1A (IntAct/BioGRID) [PMID 25416956, 32296183]; TMEM14B (BioGRID) [PMID 21516116]; TRIM67 (BioGRID) [PMID 36215168]; VWA5A (IntAct/BioGRID) [PMID 32296183].